Organism: Homo sapiens
Source: miEAA, GO Annotations indirect mature

microRNAs (213):
hsa-miR-6883-3p, hsa-miR-135a-5p, hsa-miR-4477b, hsa-miR-4753-5p, hsa-let-7c-5p, hsa-miR-132-3p, hsa-miR-4676-5p, hsa-miR-3126-5p, hsa-miR-302b-5p, hsa-miR-2861, hsa-miR-301b-3p, hsa-miR-2909, hsa-let-7b-5p, hsa-miR-24-3p, hsa-miR-96-5p, hsa-miR-6858-3p, hsa-miR-6812-5p, hsa-miR-875-5p, hsa-miR-4651, hsa-miR-6747-5p, hsa-miR-3609, hsa-let-7g-5p, hsa-miR-4710, hsa-miR-4430, hsa-miR-7111-3p,
hsa-miR-335-5p, hsa-miR-7856-5p, hsa-miR-6737-5p, hsa-miR-122-5p, hsa-miR-6876-5p, hsa-miR-4476, hsa-miR-3692-3p, hsa-miR-4703-3p, hsa-miR-542-5p, hsa-miR-302b-3p, hsa-miR-599, hsa-miR-302d-5p, hsa-miR-33a-3p, hsa-miR-3652, hsa-miR-5683, hsa-miR-6875-5p, hsa-miR-506-3p, hsa-miR-1249-3p, hsa-miR-1183, hsa-miR-6785-5p, hsa-miR-579-3p, hsa-miR-7977, hsa-miR-32-5p, hsa-miR-7160-3p, hsa-miR-8065,
hsa-miR-5692b, hsa-miR-27a-5p, hsa-miR-5589-3p, hsa-miR-6807-5p, hsa-miR-145-5p, hsa-miR-491-5p, hsa-miR-125a-5p, hsa-let-7f-5p, hsa-miR-551b-5p, hsa-miR-4512, hsa-miR-1296-5p, hsa-miR-21-5p, hsa-miR-542-3p, hsa-miR-4280, hsa-miR-146b-5p, hsa-miR-664b-3p, hsa-miR-520e-3p, hsa-miR-196a-5p, hsa-miR-219a-5p, hsa-miR-6781-5p, hsa-miR-20b-5p, hsa-miR-342-5p, hsa-miR-4284, hsa-miR-3202, hsa-miR-1288-5p,
hsa-miR-296-3p, hsa-miR-5693, hsa-miR-613, hsa-miR-340-5p, hsa-miR-4438, hsa-miR-425-3p, hsa-miR-27b-3p, hsa-miR-423-3p, hsa-miR-4423-5p, hsa-miR-181b-2-3p, hsa-miR-27a-3p, hsa-miR-3161, hsa-miR-128-3p, hsa-miR-218-5p, hsa-miR-7162-5p, hsa-miR-6881-3p, hsa-miR-26a-5p, hsa-miR-4432, hsa-miR-133a-3p, hsa-miR-16-1-3p, hsa-miR-2054, hsa-miR-106b-5p, hsa-miR-4802-3p, hsa-miR-513a-5p, hsa-miR-215-5p,
hsa-miR-6849-3p, hsa-miR-8053, hsa-miR-575, hsa-miR-1-3p, hsa-miR-324-3p, hsa-let-7d-5p, hsa-miR-7-5p, hsa-miR-92a-3p, hsa-miR-148b-3p, hsa-miR-608, hsa-miR-19a-3p, hsa-miR-7-1-3p, hsa-miR-3135b, hsa-miR-2115-5p, hsa-let-7i-5p, hsa-miR-6746-5p, hsa-let-7e-5p, hsa-miR-5696, hsa-miR-504-5p, hsa-miR-6732-3p, hsa-miR-20a-5p, hsa-miR-1250-3p, hsa-miR-764, hsa-miR-3179, hsa-miR-33b-3p,
hsa-miR-3622b-5p, hsa-miR-192-5p, hsa-miR-33b-5p, hsa-miR-6501-5p, hsa-miR-302a-3p, hsa-miR-6726-3p, hsa-miR-155-5p, hsa-miR-7151-3p, hsa-miR-519d-3p, hsa-miR-3194-5p, hsa-miR-8087, hsa-miR-4452, hsa-miR-33a-5p, hsa-miR-6890-5p, hsa-miR-4781-3p, hsa-miR-93-5p, hsa-miR-335-3p, hsa-miR-137-3p, hsa-miR-144-3p, hsa-miR-454-5p, hsa-miR-92b-3p, hsa-miR-1249-5p, hsa-miR-6875-3p, hsa-miR-6820-3p, hsa-miR-133a-5p,
hsa-miR-149-3p, hsa-miR-1224-3p, hsa-miR-6780a-3p, hsa-miR-7975, hsa-miR-181b-3p, hsa-miR-6797-5p, hsa-miR-146a-5p, hsa-miR-320c, hsa-miR-124-3p, hsa-miR-125b-5p, hsa-miR-744-3p, hsa-miR-500b-3p, hsa-miR-194-5p, hsa-miR-148a-5p, hsa-miR-133b, hsa-miR-126-5p, hsa-miR-4293, hsa-miR-17-5p, hsa-miR-4717-3p, hsa-miR-4728-5p, hsa-miR-202-3p, hsa-miR-564, hsa-miR-6771-5p, hsa-miR-3681-3p, hsa-miR-186-5p,
hsa-miR-516a-3p, hsa-miR-552-3p, hsa-miR-3164, hsa-miR-4500, hsa-miR-1-5p, hsa-miR-1294, hsa-miR-574-3p, hsa-miR-3148, hsa-miR-16-5p, hsa-let-7a-5p, hsa-miR-5692c, hsa-miR-3163, hsa-miR-149-5p, hsa-miR-98-5p, hsa-miR-382-3p, hsa-miR-4701-5p, hsa-miR-6883-5p, hsa-miR-6819-5p, hsa-miR-216a-3p, hsa-miR-889-3p, hsa-miR-4420, hsa-miR-3674, hsa-miR-526b-5p, hsa-miR-383-5p, hsa-miR-516b-3p,
hsa-miR-6717-5p, hsa-miR-4664-5p, hsa-miR-26b-5p, hsa-miR-548ah-5p, hsa-miR-6895-5p, hsa-miR-499a-5p, hsa-miR-4680-3p, hsa-miR-200a-3p, hsa-miR-520b-3p, hsa-miR-4458, hsa-miR-30a-5p, hsa-miR-4668-3p, hsa-miR-877-3p

microRNA set: intracellular vesicle (GO:0097708)
